Relations of Homo sapiens RNASE1 in curated interaction databases, through Pathway Commons

RNASE1 interacts with ADAR (BioGRID) [PMID 33961781]; BUD31 (IntAct/BioGRID) [PMID 28514442, 33961781]; C2orf49 (IntAct/BioGRID) [PMID 28514442, 33961781]; CANX (BIND) [PMID 16039588]; HNRNPA1 (BioGRID) [PMID 33961781]; NMNAT1 (IntAct/BioGRID) [PMID 28514442, 33961781]; NUDCD2 (BioGRID) [PMID 32665550]; RELA (IntAct/BioGRID) [PMID 21988832]; RNH1 (IntAct/BioGRID/HPRD) [PMID 11342552, 17350650, 26264872, 28514442, 29997244, 32814053 and 1 more]; STRBP (BioGRID) [PMID 33961781]; TRIM7 (IntAct/BioGRID) [PMID 32296183].